# TP53 22573176 ChIP-Seq HFKS Human

Organism: Homo sapiens
Source: Enrichr library ChEA 2022
Set type: target genes near binding peaks of a transcription factor in ChIP experiments
Resource: https://maayanlab.cloud/chea3/

Genes (1039):
GLCCI1, SLA, LRIG3, PDE3A, RAD23A, NPFFR2, OR10H5, MUTYH, INSR, HMGA2, SPATA6, BLVRB, GJD2, SLC30A3, JAZF1, NSMCE2, TMUB2, TM2D1, PRAME, GREB1, TP53INP1, PPP1R3B, GCC2, KCNQ3, LRFN4,
FITM2, ATP4A, USP34, HAUS6, NFX1, CTSB, TBK1, TRRAP, SCGB2A1, GLRX2, ABL1, MTFMT, CHRNB3, CFTR, ALAD, DCK, DYNC1I2, MAK16, NRG3, AP1AR, MRPL44, RASSF2, CIMIP2A, EXOSC5, DNA2,
RPL12, PTPRN2, EXOC5, IL1RAP, PSMB7, CHST8, FBRS, INHA, TAB1, UBA52, RBPJ, ADAMTS18, SOX3, NDC80, EDF1, CKS1B, TGDS, GTPBP8, PRPSAP1, PAK1IP1, KCTD18, RRP1B, C1QTNF7, SOD1, HCRT,
KPNA1, ATL1, KRTAP10-7, GALM, TMEM183A, PLEKHG7, ALPK1, DERA, RAD21, CROT, CDC27, HOXA6, PDLIM5, HOXA5, METRNL, PRPF8, OPRK1, UBTF, SRFBP1, GEMIN5, ZNF148, RABL2A, ACADVL, EIF3K, FGF7,
EIF2AK3, ZC3H12D, ZNF346, JMJD4, KSR2, PRX, HBA2, NRG4, INO80, METTL1, TBCE, NTNG1, EVI5L, ALX4, POF1B, ZBTB39, PRR14, HBA1, SORCS3, MAP1A, PREX2, CHRNA6, TGM6, KRTAP10-8, MMADHC,
SIGLEC14, SMARCD3, ZNF620, HS3ST3B1, LHFPL2, DCDC1, SBNO1, DAZAP2, IQGAP1, TIMM9, TXNDC15, COG3, TIPE2, DMRT3, CHD2, RBM8A, SQLE, RGS7, DUSP8, NR3C1, CDH11, ZMAT4, RPS27, BCKDHB, PDLIM7,
SLC6A16, G6PD, OGDH, PSMA8, QTGAL, MSMP, GALNT11, ABHD5, RCE1, CHAD, GPATCH1, ZNF81, TMEM44, N4BP2, ATP6V0E1, LRP2BP, DACH2, REC8, SHROOM4, OC90, KCNJ11, CTNNB1, TRIM5, TRIM37, ASCC3,
NOS1AP, KITLG, PTCD2, SCAND1, HOXB13, TBCB, DCST1, MBD5, CCDC85A, MRPS31, CENPW, CALM1, GTF2A2, TGM3, USP9X, PNLIPRP2, CREB3L4, IQCB1, UIMC1, YTHDC2, AMTN, CD244, RRP15, KCNE4, CPSF2,
CDKL1, SMARCE1, MRPL19, STX5, COX5A, DBN1, STAMBP, RTN3, POLR2I, UFSP2, DOCK5, ZNF397, DSCC1, EPC2, ARHGEF12, SLC10A7, CALR, CYP3A43, KRTAP5-2, ADPGK, IFNAR1, HPDL, TMEM59L, IFIH1, PASD1,
THSD7A, SEMA6C, ART5, MEPE, RNF121, LIX1L, SRSF7, CDCP1, SVEP1, TEP1, SHANK2, RSF1, TMEM86B, MAP4K5, HELZ, GNRH2, TMEM132D, ZG16B, BBS2, EEF1A2, COX16, PRSS27, IPO4, EIF5, VPS72,
TREML2, ZNF79, RDH16, TPX2, TRIM54, ST6GALNAC3, PSD2, IFITM2, PIGU, RAD51C, OR52K1, PODNL1, SGSM1, BTBD3, ATP2A1, WDR31, NDUFB1, ZNF541, JPH2, RPP25, ARL2, NDUFA5, PRRG2, DOK3, DNAJC22,
HSPE1, SLC6A15, TSLIG3B, SLC16A6, MED26, CHMP7, ANKRD45, SACK1D, IL19, CTF1, FRMD3, ADAMTS6, CELF2, CHMP4A, FAM174B, MOAP1, FAM135B, JAK1, MRAP2, ARB2A, PSMB4, RRAGA, BTG1, TSFM, PHACTR4,
CREG2, SIM1, TM9SF1, RING1, WFS1, CA10, TMEM163, BAZ1B, AP4S1, NLRP4, IL23R, CCDC69, ERN1, EPHA5, NSUN2, TMEM14C, IBSP, VAMP4, IL12RB1, GNG7, FRS3, PRPF40A, UBE2G2, GPS2, MTIF3,
NLRP6, VOPP1, CCL4, PLCB2, EPHA4, MOCS2, MRPS26, PHF21B, ARL13A, RBM12B, HOXA7, FCHO2, MZF1, QRFP, MCPH1, MGAT2, GBA2, RPS6KA5, KCNF1, MLLT10, PPM1E, ST6GALNAC5, SDF2, PGA5, XPO7,
PYHIN1, YEATS2, PGD, SCAMP1, RANBP2, SF3A3, IL17RC, CCDC27, PRSS22, SRD5A1, MYO6, CBLB, PIP5K1A, TXNDC16, FANK1, CC2D1A, JTB, XKR4, ZC3H3, UGCG, ADAM30, KCNC2, AGL, LMNB1, YBX1,
SCNM1, PUM1, USP6, TMEM229B, TMEM107, ABCC8, ARRB1, KCNIP4, WDR72, VENTX, NSD1, CACNG4, KRTAP10-5, SERTAD1, ARL15, PARL, RPL26L1, PSTK, GTF3A, APOBEC1, INTS12, METAP1, SLC44A5, CLTA, LRRC8B,
TOMM6, MYEOV, ZNF385D, TMEM67, KCNQ4, NAALADL1, SNRPB2, CSGALNACT1, TBPL1, WRN, FASTKD2, MMP2, CREB3, KRTAP10-3, PREB, SPAG1, OR52N1, KRTAP10-6, UBE2R2, IFNK, HYDIN, MAP3K1, LAMA1, MDGA2, ERMP1,
UGP2, ZSCAN30, MYO7B, AGTPBP1, TUSC3, WDFY1, C2CD4A, OR2G3, MED21, BACH1, CLEC1A, RASL11A, LRRIQ3, CEP97, CPE, GLIPR2, GHDC, ZC3H4, HNRNPUL1, HSPD1, ADNP2, PKIG, RPL36AL, RBPMS2, MS4A4A,
MS4A13, LHB, PIGC, ZNF280A, ARSG, GPRC5A, RHPN2, STK25, NEDD8, CWC27, PTPRA, ACOX1, PIK3C2G, SIPA1L1, PJA2, PCGF5, HERC5, CLEC9A, SLC34A3, NBPF10, HBB, SLC39A7, FOXF1, SPR, EYS,
CRLF1, ETFA, TSSK4, BSPRY, EEIG2, CAPZA2, RIMBP3B, ALPP, ASCC1, UPF1, GABRB3, KIAA0586, RGP1, FLCN, DSN1, TRAPPC9, B3GAT2, STARD9, STRN3, IDO1, CPD, PDE2A, NELL2, ZC3H7A, CDC73,
SNX8, NEO1, FARSA, CLEC18B, ST8SIA2, RELB, TMEM130, TMEFF1, ZEB1, RPP38, SAP130, COX18, SIGLEC5, ADRB2, HERC6, ADAMTS5, ZNF619, LRRC47, LNP1, CRELD2, SMARCD2, MAEL, TNFRSF10A, ZNF251, TUBD1,
NR1I2, FIBCD1, CRMP1, CRELD1, M6PR, SCGB1A1, STAT5B, SCN2A, PRSS21, MYO1C, ZNF654, ALOX5, TP53BP1, PLCB1, COPS3, IGFBP7, BAZ2B, TPM2, IL1RAPL2, ACSF2, BANF2, PTPRT, SCN10A, QDPR, GADD45GIP1,
GDF3, EIF5A, CYYR1, DIRAS2, ARID4B, TPO, FAM3A, CD180, THRB, DOK6, WARS2, COL11A2, MAP6D1, ACKR5, TCN2, HBD, CD300LB, VAMP2, KEL, EDDM3B, CYP27B1, TRPV5, SMARCA1, ANKRD12, MAP4,
MANEAL, ATXN7L3, LENEP, PHF23, GALK2, TRPC1, RNF19A, RTBDN, CLRN3, PRPF38B, GGPS1, VPS13C, HES2, PLEKHA1, ADK, CACNA1C, UBE2L3, NEFL, DDIT4, SEMA3E, UQCRC2, IL21, SEC11C, SLFN13, INPP5B,
CD86, GPC3, RRAGD, HBQ1, KCNH4, ZNF143, TFG, FRG2C, APOLD1, CDH23, PRSS12, OR1J4, TSPAN12, DLGAP5, YRDC, PHPT1, MYBL1, SLC16A3, ZNF572, SNRPD1, HOXA4, KRTAP10-4, JAK2, KLHL3, SENP6,
EFNA4, OGFR, SUPT6H, MYH10, TMT1A, EIF4G3, DHRS7, ZNF441, MED18, BRD1, SRSF1, CCND2, GSTCD, AADACL4, LYPD5, AIMP1, FRMPD4, NUDT15, AKAP9, AMZ2, GPR39, AVIL, SKAP2, RGMA, RBBP5,
MDK, TLE1, LIMCH1, COX7A1, NLRP13, TUBGCP3, JUN, PER1, WDR19, PIP5K1B, WDR74, NDRG1, PPP6R1, PIM3, PEX5L, FLAD1, OR10H1, DNAJC5G, RPL21, NLGN1, PHLDA1, PI4KA, TSNAX, DVL2, PKIA,
TOMM20L, NAAA, ARHGAP24, DCST2, ZNF608, RXRB, GTF2B, MGAT3, SHISA9, TBPL2, PLEKHF1, ANKRD17, KLB, PLEKHF2, PSMG2, RCN1, MINPP1, SYNC, CYP17A1, NKX2-6, SHISA6, TIFA, SKA3, TACR1, ZNF365,
HBM, EFCAB5, MRPL11, ANKRD13C, IDO2, POLE2, CCDC60, RUSC2, TNFAIP8, PCBD2, DAO, HSD17B8, UBN1, GSG1L, HS3ST4, ESCO1, ATP8B4, CNOT8, ZNFX1, SNRPN, COL1A1, NELL1, SLC12A7, LIAS, VWF,
MGA, NEXN, SNX15, PAPOLG, SYNJ2BP, SLC22A1, C5, PTPN12, SMPD3, SYCP2L, FAP, EDDM3A, SLC25A15, POGZ, ZBTB7B, POLH, BIN2, FOXI3, DUX4, PHC1, ANAPC16, EFR3A, AGFG1, ARHGAP12, CD200R1,
CHD1, CCNG2, GZMA, ATP6V0A4, BST1, SLC35E4, CLEC4E, PLD6, VCAN, NIPAL3, SLFN12L, SLC39A1, TARS2, SYCE2, C7, XPO5, ARL6IP6, KCNH7, AVL9, COL4A3, RPRD2, SMG7, RBBP4, HS6ST2, PAIP1,
PTRH2, GRIA1, SFXN2, KAT2B, PPEF1, TSGA10, COG5, TRIM22, GCNT3, MTF1, FER, KNDC1, GUCY2C, DSTYK, FGF3, SNX16, HECW2, OTOR, SLC12A2, GOSR1, ADAM21, PLA2G2D, GATA6, ADA, LRRC27,
EBF1, RTP3, TESK2, HDDC3, CEP76, EAF2, EI24, UBXN2A, ABCF2, RASA3, LUC7L, ABHD1, SMAGP, STYK1, APPBP2, BCL7B, YWHAH, MAFA, TBCK, LYSMD1, RPL9, ESPN, MMACHC, GPR180, DLG4,
SERTAD3, FUT9, ATXN3, PRDX3, KRTAP10-2, DTWD1, TBC1D4, SPTBN1, TCF23, TOE1, DCBLD2, WDR62, MTF2, SLC35F5, NUDT1, GPR155, MSL2, MKKS, TMEM198, NR4A2, TEX14, IGBP1, APOO, NSUN4, TMOD4,
RIMBP3C, GNE, SERAC1, VAT1L, OBSL1, RILP, PSMC5, RSAD1, POLE3, CLNK, SCARF1, ARHGAP42, SERPINE2, KRTAP5-1, TAF2, DLG2, SEZ6, NT5M, HBG1, PIK3C2A, SLC30A1, ACBD6, HORMAD2, ZBED11, FUBP1,
PRICKLE4, NAPA, GALNT5, TLR3, AS3MT, PRR12, C6, OR2G2, ELOVL2, NPR3, EDC3, IQCH, POFUT3, DPRX, PON3, TARBP1, UBE2J1, PRRT3, PDE10A, PPEF2, PDE7B, CLRN2, SPG21, PHACTR1, HPSE2,
FOXA1, KIF13B, SRGN, ZNF621, IFITM5, ADD3, CHMP5, RABEP2, RARRES1, STT3A, RHOBTB3, RUNX1T1, PDGFRA, FBXO22, METTL4, IKBKG, HOXA3, UBR7, NKX3-1, PCMTD2, CLTC, COQ10B, UTP3, IL33, GNG4,
ADAM15, FGFR1, MYH13, TLN1, ELAVL2, KRT222, RUFY3, SLC2A8, NPSR1, GPM6A, SAC3D1, XPOT, RAB13, ALDH1L1, PIAS2, FTSJ3, ITGB1, LSG1, RTN1, MDP1, APPL2, SLC5A5, ANAPC5, CCL3, ATAD2B,
CNTN6, CCDC30, NFKBIZ, DYNLT1, MDH1B, TGIF1, INPP5K, FBXW4, MIPEP, KRTAP10-1, KDM5A, CETN1, ANKRD37, HLCS, TFDP1, SLC16A10, CAMK2D, LRRC2, CACNA2D1, HCRTR2, NODAL, KCTD5, PDGFRB, ICAM2, NOTCH1,
SVOP, UBE2E3, FNDC7, SUMO4, CSF1R, GABARAP, CAPNS1, NEFH, DNAJC13, VWC2L, PLN, TPD52, OR5B21, PDZD9, MAST2, VPS41, TM7SF3, ANO6, SLC3A2, CACNG3, CX3CR1, CA9, CPM, SDCCAG8, RNASE1,
IGFBP4, NUP210L, HBZ, NPAS4, ZBED4, CPEB4, UTF1, MAP2K5, ATP9A, MYPN, OR52N2, MAGOHB, GMEB1, PLEK, ZNF594, ANKFN1, TRMT2B, SNAP47, ENTPD6, PRDX1, CHPF2, TMED2, APBB1IP, LY9, CACNG1,
CAPN12, PLA2G2F, NNMT, VIM, SRSF8, MAMDC4, MSH4, EPHB4, POTEC, GNA14, SLC2A2, SCGB1D2, CBR4, SLC22A2

Study: PMID:22573176
